Organism: Macaca mulatta
Source: Gene Ontology annotations
Aspect: biological process
Evidence codes: IBA biological aspect of ancestor; IEA electronic annotation

Genes annotated directly: involved in, IEA (12):
- PRICKLE1
- CAP2 (cyclase associated actin cytoskeleton regulatory protein 2)
- CLASP1 (cytoplasmic linker associated protein 1)
- PARVA (parvin alpha)
- CRB1
- PARD3
- CARMIL2 (capping protein regulator and myosin 1 linker 2)
- CLASP2 (cytoplasmic linker associated protein 2)
- CD3G (CD3 gamma subunit of T-cell receptor complex)
- CAP1 (cyclase associated actin cytoskeleton regulatory protein 1)
- ACTB (actin beta)
- DLG5 (discs large MAGUK scaffold protein 5)

Genes annotated directly: involved in, IBA (23):
- A0A5F8A3D7
- ANKRD6 (ankyrin repeat domain 6)
- ASB16 (ankyrin repeat and SOCS box containing 16)
- FRY (FRY microtubule binding protein)
- FRYL (FRY like transcription coactivator)
- FSCN1 (fascin actin-bundling protein 1)
- FSCN2 (fascin actin-bundling protein 2, retinal)
- FSCN3 (fascin actin-bundling protein 3)
- KIAA1614 (KIAA1614)
- MRAS (muscle RAS oncogene homolog)
- PARD6A
- PARD6B
- PARD6G
- RAC1 (Rac family small GTPase 1)
- RAC2 (Rac family small GTPase 2)
- RAC3 (Rac family small GTPase 3)
- RERG (RAS like estrogen regulated growth inhibitor)
- RHOBTB1 (Rho related BTB domain containing 1)
- RHOBTB2 (Rho related BTB domain containing 2)
- RHOG (ras homolog family member G)
- RRAS (RAS related)
- RRAS2 (RAS related 2)
- SPINT2 (serine peptidase inhibitor, Kunitz type 2)

Further genes annotated to more specific terms (96):
SKA2, FERMT1, NDE1, RHOA, SH3BP1, GOLPH3, PARVB, PRKCZ, ENKD1, ARF6, FRMD4B, HTT, NSFL1C, ARL14, MAPRE1, EPHB1, CENPA, RHOQ, CCL21, DLG3, PKHD1, ANKFN1, GPSM2, KIF2C, CKAP5,
MYO9A, LLGL1, NDC80, PARD3B, PALS1, OPHN1, LRRC7, FAM89B, ATN1, MYO18A, ITGB1, FBF1, PARVG, NDEL1, RHOU, RAB11FIP2, JAG2, LMNA, SPDL1, MSN, SDCCAG8, DOCK7, SIPA1L3, LLGL2, NHERF1,
CRB2, CRTAM, UBXN2B, KIF5C, HDAC3, ZW10, TRAF3IP2, A0A5F7ZUN3, MTCL1, DCTN1, ARHGAP35, OOEP, CAMSAP3, PRKCI, RHOJ, NCKAP1L, CCDC66, MOS, MISP, ALPK2, A0A1D5QGH4, RHOV, DLG1, GPSM1, KAT5,
NUMA1, DLG2, SYNE4, FRMD4A, GJA1, SKA3, WDR1, PAFAH1B1, KIF5B, STK11, CDC42, BRSK2, MARK2, PHLDB2, SKA1, AMOT, AMOTL1, CCL19, BRSK1, ARHGEF2, CDK5RAP2

GO term: establishment or maintenance of cell polarity
Any cellular process that results in the specification, formation or maintenance of anisotropic intracellular organization or cell growth patterns.
Identifier: GO:0007163
Parent terms: is a cellular process
Child terms with annotated genes: establishment or maintenance of polarity of embryonic epithelium (1); establishment or maintenance of polarity of follicular epithelium (1); establishment of cell polarity (82); maintenance of cell polarity (6); establishment or maintenance of cytoskeleton polarity (8); establishment or maintenance of neuroblast polarity (1); establishment or maintenance of bipolar cell polarity (27); establishment or maintenance of monopolar cell polarity (12); establishment or maintenance of cell polarity regulating cell shape (3)
